# NFKB1 (nuclear factor kappa B subunit 1) (part 7 of 8)

Organism: Homo sapiens
Source: GTRD 20.06
Method: at least one ChIP-seq meta-cluster of the factor in the promoter, -1000 to +100 bp from the transcription start site

Bound genes, continued:
TPI1 ENSG00000214433 MAP2K6 ENSG00000231245 ENSG00000267676 MRPL27 RNY1P2 KRTCAP2 ZNF114 CEP57 ALMS1 ENSG00000261235 WDR7 OBP2A CCDC30 CSRP1 FPGT-TNNI3K ISG20 ENSG00000262803 BPTFP1 KCTD2 IRAK3 COL2A1 LOC100128993 MMAB
FHOD3 CST1 DENND6A SLC31A1 ENSG00000279029 DCAF13 SNU13 LOC100505774 TRAPPC2B DEFB131B ENSG00000254735 KCNT1 CDH13 RAG1 AP001025.1 CEPT1 MIR6777 TENM4 LINC01361 CGB2 TMPRSS3 ENSG00000254829 FLNC-AS1 ZNF774 GBP1P1
HMCES TXNDC17 ENSG00000238344 ATP11C UBASH3B MEFV RPL7AP47 SMIM19 FARS2 SUCLA2 RAB12 HNRNPA1 TGFB3 ZNF281 UGT2B7 ENSG00000279764 RIMS2 LINC00652 LINC02731 OR9A2 MIR3153 ARHGAP39 ENSG00000255457 MTBP ENSG00000263934
ABCA5 ENSG00000244682 KLHL33 AC010735.1 ENSG00000180189 AC016396.2 OSM MANF MMP12P1 UTP6 TRIM39 RN7SL605P ENSG00000229766 NR5A2 AC022165.1 ABHD5 ENSG00000214796 LOC124900200 ENSG00000279772 RNU4ATAC16P ENSG00000275673 TMEM97P1 GABRR1 BTG3 ENSG00000225742
FCF1 PCNX3 ENSG00000219993 TMOD1 LINC00877 RN7SL551P AC009505.1 ALDH1B1 ENSG00000274212 ENSG00000188002 MMP19 ZNF490 TMEM35A NPR3 AL137802.2 ZNF808 PGBD1 FIBP ABCB5 RALGAPB MCMDC2 ENSG00000259608 AC011601.1 DNAAF3 ENSG00000258504
ENSG00000267165 SSX2IP MIR921 PAPOLA GAREM1 ENSG00000268053 LINC02815 ENSG00000276189 OAS1 RN7SKP118 UBR3 ARL15 UGT3A1 SND1 MRTFB RPS26P59 MCM9 PACSIN3 ENSG00000237775 ENSG00000267827 COX20 TP53I11 RNU6-422P LRRD1 AC136475.7
CLNS1AP1 ENSG00000227492 NFKB2 ENSG00000226819 AP000769.2 MIR3160-2 IPO9 SERPINB13 ENSG00000223506 RNU7-23P NAGLU LSS MIR3667HG AC144450.1 PDCD2 AC009560.1 ENSG00000270419 AHI1 BCAR1 CMTR1 ZFX MIR93 AC092925.1 ZNF593 RHCE
ENSG00000254957 MRPL53 ENSG00000238081 LSR SH3D19 ENSG00000235079 H2AC20 KRTAP4-8 AMPD2 TMEM205 LEF1-AS1 ENSG00000249069 RAB6A CA5B DNAJC14 CHTOP ENSG00000229703 MIR4479 MRPS23 NCOR2 TMPOP2 ENSG00000255329 AP001596.1 PLEKHH3 CFAP418
AC009511.2 IPO8 HIGD1A SPRING1 DBI CTRB2 LOC100533848 RN7SL700P MRPL43 ERCC6L2-AS1 KCNH2 GRIA1 PRKACA RPE RPL34P12 TMPO-AS1 OR1P1 LINC00442 CTSV F2R UNC5D PTPN1 RN7SL774P C1QTNF1-AS1 FAM169A
ENSG00000259265 ENOPH1 MRM3P2 ENSG00000271119 TBC1D1 WRN ENSG00000261761 LOC124904795 TRAV20 ENSG00000238285 ATP8B1 L3MBTL4 CISD3 HSPA1A AC131956.2 FMR1-AS1 LINC01586 PRKCB MGAM SUGT1 C5orf24 VN1R5 RN7SL140P CEP164 FAM21EP
CDC25C MIR4791 ENSG00000231147 MIR3976HG RNU6-246P RADIL FBXO4 GLB1L FGF7 ENSG00000248120 ENSG00000215483 HS3ST1 NRARP ENSG00000237876 ENSG00000232218 AKAP7 MITD1 PIDD1 GAS1RR UEVLD TTC14 CHEK1 SNRPF-DT CCDC126 ENSG00000260706
SEPTIN7P9 AC093512.1 ACTN4 LINC01276 ZNF708 ENSG00000251685 AL136115.1 LYRM4 NOC2L MDM2 HSF4 PMFBP1 ENSG00000243479 SERAC1 ENSG00000253924 ENSG00000278957 HSD11B2 LOC392440 MIR146B SLC27A5 ENSG00000257507 SLC26A7 AC055720.1 LMO2 STK32C
CCDC32 ATP1A1-AS1 ENSG00000270246 CSPP1 ENSG00000274702 ENSG00000181135 ARHGAP45 SPPL2A LRIG2 APOM AC007656.2 LINC01176 TYW1 TECR SPICE1 ECI2 LIMK2P1 ENSG00000226148 LPA NTHL1 AC025521.1 RNU6-132P GPATCH4 MIR1322 BGLAP
ENSG00000231762 AC018680.1 TMBIM1 TRMT9B MIR571 NIP7 MTHFD2P7 ARPP21 DDX55 LINC00994 ZSWIM7 AL161640.1 STAU2-AS1 RPL31P54 ARMH4 PAQR9 CSF3R USP48 CGN PMAIP1 ENSG00000215311 LINC01637 MIR6790 RCN2 SERPINA3
ENSG00000255776 MOGS AFAP1L2 LINC00690 ENSG00000261823 IL18R1 RAB8A TAF4B AC098484.2 AC016027.1 ENSG00000244039 GAPDHP77 PFDN4 CRY2 SRRM2 RAB7A TBC1D20 PAQR8 SS18 ENSG00000279223 AC104831.1 RNA5SP179 MIR1301 AC006116.9 BNIPL
AC026688.2 JUN RPS6P17 SIK3 MIR4287 ENSG00000276141 TDP1 AC008154.1 SLFN5 GLT8D2 RPL34-DT PES1 ECHDC3 SMARCD2 H2AC11 RN7SL144P HIST1H3B ENSG00000279227 FMO6P ZYG11A RNU6-960P TFEB MTND4P14 SFTA3 WDR81
GASK1A BMP1 IL17RA AC027682.3 TERF1 INVS TUB EEA1 SQOR ENSG00000259687 UGGT1 ENSG00000139323 RNU1-77P RETREG2 ASPNAT SNHG29 ENSG00000224897 PLA2G4E HNRNPA0 OXCT2P1 PDK2 FHL2 CDKN2B-AS1 ENSG00000233902 MEIS1-AS2
MYO10 RNU6-143P ENSG00000234678 ENSG00000228225 RPS10P20 NLRP1 ENSG00000213362 ENSG00000241146 PRR12 ASH1L DRP2 AAMP DYRK3 TYRO3 AC008269.2 APOLD1 CARD16 EPB41 ENSG00000241573 ZNF767P ZFAND2B LOC390282 SERINC2 ENSG00000259450 INSYN2A
ENSG00000271423 RAB3IL1 CTC1 FBLN2 TCEAL4P1 PSTK LOC100128655 ENSG00000251159 FGF1 CYP2W1 LOC101928850 PRXL2A RNF26 AMMECR1L RNU6-1113P LINC00645 PTGES3L-AARSD1 ZNF487 ITIH2 ZIK1 ENSG00000254140 NUMA1 LY75 ATP6V0E2 JHY
ACTBL2 NDE1 RPS6KL1 AC104984.3 LOC105372165 LDB1 TSEN54 WFDC10A SUN1 C1orf56 MAJIN DNAI4 AC090970.1 NEK3 AP000894.4 DTX3L RAP2C OSGEP ENSG00000269533 AC018410.2 MT-TL1 ENSG00000276771 GANAB SCARNA13 LOC105370993
YPEL5 RNA5SP524 SNHG3 GLRA1 AGK TRAJ48 ATXN2L LOC119746555 IGHV3-76 CPN2 RPL31P28 DNAAF8 GTF3C2 AC039056.2 COX18 AL109945.1 CDKN3 MTCL1 RCC2P5 RF02164 CHRNA7 ENSG00000263293 CALB2 RNU6-220P RPS2P5
ENSG00000255292 WDR5B-DT ELOVL6 ENSG00000236877 CD22 NRBP2 RN7SL446P KDELR2 ENSG00000252839 RNA5S17 ENSG00000275103 ERMP1 GTSE1 IGFL1 SLC25A23 ANAPC2 FGFBP2 PMVK CDC40 SPEF1 ENSG00000259546 AARS1 ENSG00000226744 NLGN2 LINC01249
LOC101928924 CD69 MR1 ENSG00000280016 FOXJ2 PSG8 CABP4 ENSG00000264589 BAX ZNF277 ELMOD3 TSPAN5 ARL2 AC245052.1 WRAP73 PAQR4 CLDN7 AL354979.1 PARM1 MAP3K8 GSTM2 ENSG00000253633 ENSG00000257113 AC242426.3 TRA2A
ENSG00000244301 ENSG00000279609 CHST4 AC021594.1 KRT18P16 MIR155HG HLA-DOB RNA5SP45 ENSG00000253778 GPANK1 ENSG00000242017 C10orf95-AS1 FASTKD5 AL645941.1 PLCZ1 ENSG00000233225 RNU6-1103P ENSG00000213172 QRFP AFG2B TNFSF13B AC073842.2 ENSG00000254192 CRIP2 ALOX15
RN7SL160P ENSG00000233410 ENSG00000245526 ABL2 CEP131 ITGAM BLTP1 PSME4 C21orf91 RNU6-925P MIPEP AL132712.1 KRT85 PHACTR3 HMCN2 RNU12-2P PCDHB1 AKTIP ENSG00000267500 DSG1 COIL ENSG00000228108 RNU2-41P LINC00641 PRDM4
ZNF555 STK33P1 ENSG00000219039 ENSG00000163156 PIK3R5 DGAT1 LOC124906280 AC121757.1 TNFRSF10B ENSG00000276627 ZFPM1 MLEC SLC35G2 PROCA1 ABHD3 ENSG00000239527 SNRPF ENSG00000226147 ZSCAN12 PDXDC2P AC008738.6 CENPE PRPSAP2 YTHDF2 ITGB2
KIAA2013 DNAAF19 AL133368.2 C8A AL589684.1 ENSG00000213126 FKBP3 ZNF420 MIR454 LINC01929 GCKR KIFC2 CNPY1 DYNLRB2 DNAJB5 SLC25A46 MYO1D RPL26P13 TMEM156 BZW1 AC097372.2 TXNL1 RPS26P12 KRTAP12-2 DCAF16
LOC105375050 RNY3P7 STXBP1 STX1B ENSG00000257545 PDZRN4 LARP4B-DT ENSG00000219222 OTUD7B SNORA13 ZNHIT2 ATXN7L3 REC114 ENSG00000231547 ENSG00000250282 ENSG00000278982 AKAP5 SP7 EML4 GATD1-DT MIR449C DENND10 ENSG00000270344 COX4I1 AC084809.1
ENSG00000223799 BCAP31 KRTAP20-1 VWFP1 RN7SKP278 LRRFIP1 ENSG00000278819 CES1 RNU2-17P AKNA FFAR4 ENSG00000283627 RB1-DT RNASEH2A AL450384.1 BMP2K-DT PIK3R1 MFSD6 YDJC AHCTF1 POMGNT1 AGAP3 ENSG00000256108 RNVU1-2 CDH7
LOC100422106 SNORD102 DUSP26 GNA14-AS1 ENSG00000227803 TCERG1 NRGN FOXF2 MIR521-1 AP5S1 AC104389.2 MON1B NME9 AL121944.1 ENSG00000267340 KHDRBS3 ENSG00000261427 ENSG00000224142 CLDN2 LINC01825 C11orf91 LINC02550 ENSG00000233247 CRIP1 ABHD14A
LOC107984643 CRYZ ENSG00000198106 AC126177.3 ADCY3 AVPI1 NBAS CA4 KCNE3 GEMIN7 VPS37C AL161729.3 COL20A1 NUDCD1 XDH LINC02569 AGPAT4 INKA2-AS1 RCBTB1 AC011257.1 RNU7-84P ENSG00000268564 ENSG00000260213 ATP6V0A1 ENSG00000267097
ENO1 ANAPC16 ENSG00000279126 PDCD11 ISCU ENSG00000258044 ARHGAP32 DGKA HELQ ZNF639 LINC01603 FAM86MP SLC2A8 PTGR2 DPF1 TRHR FBXO25 ENSG00000267121 CDKN2AIP MROH8 AC020978.5 CASTOR1 ZNF133 ENTPD2 ENSG00000281295
NIPBL ENSG00000120341 AC026333.3 HILPDA MIR569 RNA5SP80 DLX6 UTP23 MIR196A1 TICAM2 ATP5PB ADAM28 AL450344.3 USP28 HRH1 TEX10 ZNF600 PCDHGA12 ENSG00000234590 UBQLN1-AS1 PRPS1 ARL2BP VNN2 RPS9 METTL17
DHX38 MIR205HG VDAC1 FIBIN UROS MAP3K2 KCP TMEM121 DNAH17 SHISA9 MYCL IQCJ PLEK ENSG00000226564 CENPS-CORT NVL CAT AP000721.2 COLGALT2 TOMM7 RNU6-176P AC002558.2 MOSMO GABRB1 ARMC6
FGF22 ENSG00000240471 CZIB-DT ENSG00000260493 AC092336.1 ENSG00000279703 KCTD14 ENSG00000279086 MTCO3P12 RPL37 AC008063.2 UBE2S RNU6-22P FKBP7 ENSG00000267484 CKAP2 AC008885.2 NPW ENSG00000253630 LOC124900352 ENSG00000233730 SNORA51 AGBL3 ENSG00000251234 LOC100419515
LINC01537 MYRFL MUCL1 YWHAZ RNU6-520P ENSG00000258626 MIGA1 TARBP1 ABCA6 RNU6-1227P AC020765.2 ENSG00000249519 EYA3 HSF1 AL358473.1 URGCP LINC00601 BLNK DONSON PNPLA8 C9orf43 DNAJC13 AL021937.4 ENSG00000214244 HSD17B2
SPAG17 PHYKPL ENSG00000258633 TTC7A RPL12P46 RNU6-1216P AC134312.2 MVK PLXNB1 DYRK1B CSTF3-DT ENSG00000280152 ENPP6 CEP170B ENSG00000236827 ISLR2 CCSER1 ATP5PD ENSG00000234352 ENSG00000281010 PLAC8 HSPA4L ABCB10 ENSG00000230290 ENSG00000228132
CSNK1G1 ALG6 ENSG00000240052 ENSG00000234521 PLEC TRMT10B ATP13A1 PPP1R35-AS1 NUDCD2 TEKT3 AC005070.3 RNU6-523P TACC1 PPTC7 TNFRSF21 SEC61A2 NFATC3 LOC100129774 PRKAR2A LCE1B PTPRG-AS1 AC068580.1 ENSG00000253952 CCDC57 ALAS1
RNU5E-6P TBCCD1 SNRPG LOC102723944 HIF1A SIRPB1 SH2D7 PKNOX1 MED14 AKR1C3 ENSG00000280287 ENSG00000262903 H1-1 ENSG00000259171 MAP3K13 DDAH2 IPMK DLEC1 ENSG00000254500 MYBBP1A SNORD58B LINC01503 ZNF574 ATP5F1B PALLD
ZZZ3 GRM8 ENSG00000281325 ENSG00000236491 ECRG4 NARS1 NPAS2 FPGT ENSG00000249774 DCAF8L2 ZNF696 AC105390.1 ETDC ENSG00000228201 BCL2L2-PABPN1 AC134775.1 AC018607.1 ZNF619 MIR3686 ABL1 RBBP8P1 NDUFB9 STKLD1 FAM151B-DT CINP
AL138733.2 ENSG00000202187 LINC01816 MIEF2 ENSG00000270393 IRAG1-AS1 MARCHF11 AC008149.1 ENSG00000224418 LINC01630 PDSS1 CREG1 WDR5 DDX53 TRGV5 NDUFAF3 BTAF1 UBFD1 ZNF321P ARIH2 ZBTB35 ENSG00000225864 KCTD9 AC064852.1 BAIAP2L1
CCDC28B AC107926.1 SNORD54 COMMD3-BMI1 FZD4-DT ZNF664 UBE2R2 ADAMTS1 LIMCH1 TTLL4 AP005137.2 LCE3E IER3IP1 RNA5SP334 ZNRD2 MLH3 ZFPL1 HEATR3 LINC02642 RAD51C ZNF454 ESRRG INSIG2 TMUB1 MTND4P27
FAM187A FAM199X ZNF441 ENSG00000258300 ENSG00000279601 NATD1 TRAPPC2 LINC03133 ZDHHC13 TP53BP1 IKBKB SLC40A1 AKAP13 RNU2-47P DPY19L4 PSMA6P3 ZKSCAN8P2 COG5 ENSG00000271581 SCARNA12 MIR450A1 AC018761.1 NARS2 SIGLEC9 AC131649.1
SERTAD3 ENSG00000234660 AC018495.1 PPIAP41 ENSG00000254255 SNORA41B FGF8 KRT18P36 CCDC102B ENSG00000275387 ENSG00000217159 RNU6-160P CCT5P1 SNAPC4 KCTD10 MIMS2 UBXN8 PDCL3P6 CTNNAL1 ENSG00000220483 RPL21P11 PPP1R26 HHIP-AS1 ENSG00000259418 BISPR
ENSG00000258311 POU2F1 RPL39P16 RBM47-AS1 MIR5695 ENSG00000241143 ENSG00000235366 ACTE1P SLA2 ENSG00000268061 ENSG00000156273 RPS17 GBP4 KMT5A ENSG00000278973 RNF168 KBTBD8 GLP2R AC073314.1 NDUFS8 IFT20 PRKACB ZRSR2 PLEKHB1 CMTM6
ANKRD26 ATXN10 ENSG00000272980 ADPGK CCDC87 RN7SL703P ECPAS MRPL48 MIR548K RNA5SP234 ZNF670-ZNF695 USP31 MMS22L FH RPL14 ZFR2 ENSG00000112541 SNX8 ENSG00000282989 NADK AL390195.1 TMEM191B CDKL1 L2HGDH COASY
STAR LRP4 ENSG00000216721 AC027763.2 ENSG00000236779 SRP72 DVL1 LINC02702 AC026368.1 ENSG00000272645 MIAT SMARCC2 PCGEM1 ENSG00000262096 ENSG00000255299 SLC7A7 USP38-DT TTC23 VGLL4 YIPF7 UBTD1 AP1AR ESD SLC35G1 ENSG00000250644
AC009118.2 EPDR1 ENSG00000252804 JMY ETFB ENSG00000229857 SIRT5 USP32 CATSPERE BHLHE22 PEX1 RGS7 GMEB1 SBNO2 RNU4ATAC7P EEF1A1P46 ENSG00000270919 ENSG00000263585 ENSG00000224187 AC020978.4 RPL32P25 NOL11 NIT2 CYP4X1 AC245014.3
SPARCL1 BFAR BZW2 CIART ANKRD36 LRRC72 PRR27 ITPA RHOC CCNDBP1 ENSG00000270177 PITPNM1 CXCR5 ABCG2 ENSG00000214223 RAP1GDS1 LOC101927143 OCEL1 MAP3K20-AS1 NIBAN2 CDH13-AS2 ENSG00000225779 PI15 ENSG00000243304 LRMDA
FCMR CCDC158 RN7SL659P HLX ATP6V0E2-AS1 RBM45 PTPN13 OCLN TBX3 DOCK9 RNU6-331P FNDC3A USE1 CPNE2 LOC107984948 HNRNPA1P34 ENSG00000255234 SMAD7 EXOC1 MIR1273H AP002358.1 PARP6 MIR5571 RPL22L1 PICART1
SMIM30 AP007216.1 ENSG00000229492 FAM187B2P CNKSR3 DAB1 ENSG00000239969 HARBI1 AC098934.4 GPR37 RHOQ LINC01970 MAP4K5 ENSG00000133961 LINC02790 NSMCE2 ENSG00000269837 HERC1 TMEM105 ENSG00000269998 FBXL17 KIF3C MYO3B EXO5 ENSG00000223935
OTOA EIF4A3 DDX24 VCAN DHRS9 AL122008.1 ANKRD30BL OGFOD3 NEUROG2 LINC03034 IGHV3-63 RAB39A ADGRF3 AL590227.1 AC008734.2 KLHL11 MOV10L1 VPS4B LITAF ENSG00000254677 RNU6-508P ENSG00000263729 GAPLINC PHKG2 ENSG00000253884
ENSG00000268364 BOC PRKAB1-AS1 ESR1 HMGN1P33 AC138207.4 BTN2A2 ATP8B2 LRRC37A6P RRP12 AP003306.1 STK3 ALPL LOC101927609 ANKRD36B RBCK1 ENSG00000260910 LINC02044 ELF1 RNU6-1188P MIR573 ENSG00000244346 HAAO GPR35 HK2-DT
RNU6-365P RECQL GH1 ADAMTSL2 SMG8 ENSG00000254706 WIPF3 ZAP70 ARFGEF1 GJB1 ENSG00000276805 ENSG00000283563 ENSG00000279490 TENM2 ENSG00000225914 CAST CAMK2N1 BRPF3 ENSG00000231744 TPMT SIGLEC10 LINC02166 DBH-AS1 ENSG00000118976 EEF1B2P8
AC024579.1 F7 DNAJB14 PUS7 KLHL28 ENSG00000229919 AC090503.1 LOC101060067 OLR1 ENSG00000254027 TRADD ENSG00000234699 VPS28 NIFK-AS1 RPS8 MCCC2 PCDHB3 LOC403312 TBC1D25 C8orf34 TANGO6 ESRP2 LOC124902940 ENSG00000225176 NBPF1
TMEM9B MIR3913-1 NRIP1 GCNT3 ZNF674 BRMS1 MIR1227 KLF3 SHOC2 SPAG7 SMOX SAMD4A GSTA4 ESPL1 ENSG00000251396 CNN2 ENSG00000229672 ZCCHC2 ALKBH3-AS1 HYCC2 OR8G3 TLK1 LOC101927588 ENSG00000279739 PPARGC1A
ENSG00000239332 MS4A7 OR5B3 HIGD2A SGCE ACTR3 FAM168B ZFP30 TMEM30A-DT MIR6891 CAV1 RAB37 LINC01142 RNU6-661P H3C1 AC005972.1 TSSK3 PGR CDC7 PID1 LOC124904642 ZNF2 HINT3 MTND2P11 PABPC1L
FGF16 NUFIP2 BX323046.1 MAP7D1 LMAN2L MESD KDM2B GCSAM LINC00685 ANKRD23 CREM COBLL1 IFFO2 MAPK8IP3 TBCD ZXDA LOC338694 AP001453.1 SMAD3 TMEM63B SNORD15A DHCR7 ENSG00000279099 ENSG00000251279 NDUFAF1
AC010336.6 ENSG00000240524 UBAC2-AS1 TMEM69 AC010333.3 AL035078.2 AC004803.1 KASH5 NEURL3 LOC107985126 BAHCC1 C1orf50 SLC38A11 ENSG00000216624 PCDHA11 NOL4L LINC00921 GTF2E1 IGLV7-46 ZNF784 SLC30A7 ATG101 RGS19 SCGB1D4 RPS29P25
RPS12 LOC100507053 NPAT FYB1 MAN1A2 RPL19P6 AC010327.5 GPR174 LRCH2 TMEM106A PXK ACAD11 JPX RN7SL521P DPH5-DT ENSG00000259844 ETS2 MRPS7 LINC01555 ZNF322 FANCG PTMS ENSG00000273269 TBC1D2B ENSG00000255508
FBXO15 COA6 STYXL2 ENSG00000259637 ENSG00000267268 MAFK NUDT7 RN7SL771P SCRG1 ENSG00000278055 KTN1 GRB7 ENSG00000225957 ENSG00000250600 PIAS3 BNIP3P3 MAEA AUTS2 AC027808.2 ENSG00000255001 CAMK1D MIR6082 BX649601.1 HNRNPMP2 LOC105369165
NPEPPS ABHD15 DNASE2 DIO1 MSRB1 RNU1-17P LOC100419679 USP45 RPS3AP19 CDC42EP4 LINC01914 SDAD1P1 HCP5 LOC124900469 ENSG00000251437 LOC100652758 MOAP1 RNU6-142P SYNRG MYO9B RN7SL612P PSORS1C1 NPHS1 AC034229.1 ENSG00000204685
TEF RPA1 RN7SL234P ARHGAP17 ENSG00000267384 RN7SL380P RNU6-244P FOXA1 MCU DEFB124 ZNF782 NOP9 FEM1A NDFIP2-AS1 LOC124900432 CDK5RAP2 SLC66A3 CIR1P3 TTC39CP1 SLC37A3 AF213884.3 CHMP2A APTR HASPIN STX2
C9orf72 ZBTB21 ENSG00000213160 CARD14 HYMAI AC093904.1 TRIM34 SDR16C5 FLNB-AS1 OR6F1 RNVU1-3 TMEM265 ENSG00000228624 SPRYD7 BACE1-AS ENSG00000230658 RN7SL788P ZC3H12C DPM3 ACTG1P21 GHDC GLYAT PCAT18 RNU12 GCOM1
MORC3 ENSG00000250140 BLTP2 ST13P20 AL031767.1 CCDC38 CCR7 GNS PNRC1-DT DOC2A KIF20B AP1B1 NR2F1 VPS33B-DT TOMM5 ENSG00000254906 TP53INP1 ENSG00000279699 LITATS1 AP005264.4 LRATD1 LOC124900473 AL450442.1 CENPB KANK4
MIR6818 ZNF273 RN7SKP175 MIA3 ENSG00000251508 AC090510.2 SERPINA4 TRMU SMC3 PSMC1P10 AC010624.2 ENSG00000261281 ENSG00000232046 SPINK5 CYB561A3 B4GALT1 ARHGEF39 SECISBP2L CYBC1 ENSG00000263884 ATP13A2 RARS1 RNU6-1 DHRS3 APOO
H4C5 ATP6V1A AC244131.2 AC090844.2 RNU6-873P BDNF-AS ENSG00000234627 ENSG00000268889 PTP4A1 AC011509.2 ENSG00000278868 RNF7 KLRK1 CAPNS1P1 ENSG00000282278 PEBP1 AC009975.2 MIMS1 ATP6V1E1 CYTIP OSCAR RN7SKP298 AC134349.1 ENSG00000267179 SMG7
TMEM179B RPL17P38 RABGEF1P2 GAN FARP1 GRK5 ADGRG6 NOX1 MIR4271 SNORA5A SIKE1 CTDSPL FBXO40 ENSG00000259108 GDI2 ENSG00000280385 AC104961.1 ARSL HTRA4 PCSK7 ENSG00000247199 MCF2 ADAMTSL1 HSPB6 PLEK2
MALAT1 IL2 LRRC8A ZNF862 KDM4F ENSG00000273155 ENSG00000229534 ENSG00000260281 LOC101928446 TMEM259 TTC4 RNU6-293P HK1 KANK1 TBILA HEMGN ENSG00000283338 ENSG00000279876 AL606519.1 INSIG1 RNU6-470P TOB1-AS1 LOC124907748 SHBG CARS2
POFUT2 ZNF337-AS1 RNU6-1209P XPO4 TRAF4 QTRT1 ENSG00000206417 LINC02205 PEPD ENSG00000228318 TRBC1 RN7SKP155 TMED4 GSR LINC02068 CCT6P3 NIPAL2 ASB18 BOLA3-DT ADGRV1 TPP1 PLS1P1 FLJ42393 ZNF382 IGHV3-43
RNU7-171P ENSG00000223509 KNSTRN ENSG00000253617 PHF6 ENSG00000234518 ENSG00000248925 ENSG00000235159 HERC5 ENSG00000233859 LINC02101 LRP5L CCL16 SPAG1 LINC01366 SCFD1 AGPS-DT RPL30P12 ZNF345 RBKS ENSG00000236021 ENSG00000258011 UGT2B11 FBN1 ZNF804B
AC103858.1 CNP CYP2R1 LOC105379030 FAXDC2 KCNMA1 CDH22 KLHL8 SLC47A2 ZNF230-DT ENSG00000260093 DR1 ENSG00000279120 PPIAP46 C3AR1 ZNF232-AS1 RNA5SP111 STMN3 ENSG00000250750 HSPB9 AP001412.1 LOC124901197 AFM LINC01018 HPF1
ADAM15 LRIF1 TONSL CALCOCO1 BCL2L11 ENSG00000278891 FTCDNL1 NT5C ABCC1 ENSG00000267712 LIPT1 LSM4 PSMB5 PAH CLPTM1L MIR548O2 AL008723.2 AL353803.5 SNX5P1 HIST2H2AA3 ENSG00000275956 ZNF503 EPM2A-DT KCND3 RNU6-117P
ENSG00000204055 PAX6 RHOBTB2 LOC105372132 PPIF RNU6-1088P ANKRD39 ENSG00000270712 LOC124903422 ENSG00000258153 MAZ RN7SKP190 CAPN10 COPB1 RPL7L1 ENSG00000254313 AC023906.2 ENSG00000254610 HOXC5 AC002558.3 CPE PPID ATG7 NR2F1-AS1 AC009063.1
ENSG00000250602 AC006487.2 PPP4R4 LOC100127917 RNA5SP162 SYNGR4 TUBBP6 ENSG00000262008 GNB5 RNU6-526P CHAC2 DESI2 MIR577 SMUG1P1 GOLPH3L TGS1 CERS1 ADGRL1 CTLA4 RAB27B ENSG00000231697 ENTPD6 ARPC5L PLIN4 CD163
HAPSTR2 NFIX NUP85 NTS CCND3 TAS2R40 ENSG00000254887 RNU6-195P ENTPD1-AS1 NMNAT3 ENSG00000235354 ENSG00000227711 THNSL1 ANKFN1 OR6C5P MINDY2 MIR6760 NTF4 RPSA DHX9 EYA4 GIN1 ENSG00000255065 CYP51A1 SLFN12L
NDUFB4 ENSG00000251235 CCDC86-AS1 FAM229B ENSG00000259404 TEX2 RNU6-597P ENSG00000145391 AP001107.5 DRC8 C2CD3 ENSG00000270500 PIWIL2 ENSG00000248538 ENSG00000232546 LIF VAMP5 TNNC1 ESS2 EXOSC2 KANSL1-AS1 ZNF514 GALT CDIN1 LINC02223
RACK1 KLHL12 TTPA VWA5B2 RNA5SP70 NTM ZFTA HMGN5 MIR8068 ENSG00000283256 MCHR2-AS1 GBP5 AGBL5 ENSG00000249927 RNU7-28P AC130456.4 ENSG00000235681 LYST SPACA4 ENSG00000255396 SYNE1 RPRM PGF LOC124900637 FZD2
CDK2AP2 SYTL2 H4C8 HINFP DLAT RPL36AP1 TUBB4B PPP6R2 CCDC190 MED21 SLC25A38 ENSG00000204121 RIPK4 METAP2 PXMP4 LOC642474 RNU6-845P ENSG00000224442 HILPDA-AS1 OGFRL1 LEP ZNF706 ENSG00000227062 FAM186B AP001120.1
UBE2O ENSG00000259080 ENSG00000226239 NUSAP1 SOCS4 ENSG00000236930 CPNE4 CREBL2 SCARNA16 SPECC1L ARMC12 ABCF2 AC091962.1 HMGA1 TENT5B ZNF678 AC005540.1 SNORD88A MTF2 ENSG00000224032 GALNT11 CCDC124 ENSG00000277986 CDKL5 NOP14
ENSG00000237940 AC093725.1 ZDHHC14 LINC02739 LINC03040 PAFAH1B3 KBTBD11-OT1 ADGB MTND4P24 CNTN5 PDGFC MIR4699 ENSG00000236068 TADA1 ENSG00000278482 PRMT5-DT GPR27 RNU6-672P RNA5SP62 NBEAL2 AIM2 ENSG00000254336 RPL10AP6 AC009163.4 AL021578.1
UBE2J2 TMOD2 TXNDC11 ENSG00000269038 ENSG00000242797 DIRC3 NUBPL SMIM10L2A SETMAR NHERF4 ENSG00000258653 AL135786.2 MIR892B RPIA ENSG00000258253 AC087752.3 CDKN2D CBARP RBM17 AC125494.3 ENSG00000263020 ENSG00000224556 AP000432.1 ENSG00000260018 LOC124901990
RNU6-90P ENSG00000264281 SELENOH SNORA74D ENSG00000257599 BPHL MIR4269 AL589923.1 ZNF550 ZNF230 PYGM PLD3 CGNL1 GCN1 ENSG00000233483 ZNF143 MTATP6P16 ENSG00000279742 ENSG00000250027 KRTDAP LINC00345 ATR AC087565.1 AC096772.1 MPRIP
CTNNB1 ZNF845 SEPTIN7-DT AC027343.1 NOAZFP RASGEF1C SNTB1 PREB GUSBP5 VMA22 MCAM KL AC092162.2 ENSG00000229567 EIF6 ENSG00000276388 NFYC PCDHA10 LIMK2 MMRN2 ZNF91 TMEM102 AC019185.2 GUCA1B PAXBP1P1
CCDC40 ENSG00000260650 NOP56 KDSR ENSG00000250599 ERI2 MIB1 AL358790.1 SRD5A3-AS1 USO1 ZC3H6 CDK5R1 SEC14L2 AC096711.2 ZBTB11-AS1 RBM43 AD000671.3 AC114737.2 ENSG00000271040 ENSG00000276609 CCN6 CD82 ENSG00000225473 KAT6A DLEU2
LOC124900922 RDH16 SYNDIG1L ENSG00000279725 LOC112268431 AP000997.3 ENSG00000186301 TFCP2 ADCY8 OR52E6 FLYWCH1 ENSG00000223473 BX322234.2 SART3 HSPH1 GPR6 MIR4482 PRNP XKR6 NFAT5 OR6U2P ENSG00000248716 YWHAEP4 ENSG00000272057 IMP3P1
EPN1 ARHGEF28 CIMAP1C KLHDC8B TRAF1 HOXD13 AC008581.1 DSG2 SLC29A3 PLEKHA7 ARL13B TBC1D5 ZNF287 NPAS3 HIF3A HS1BP3 MUC12-AS1 APOBEC3H ENSG00000251288 NAP1L4 ENSG00000225661 OR2M1P AFG3L2 AP001116.1 ZNF827
EIF4E1B SEL1L2 SPRR2D CPSF1 KIF3A PSMB9 COA5 ENSG00000278893 FAM149B1 RC3H2 MRGBP AKR1A1 ANKRD27 LYSMD3 ENSG00000249240 OR4N1P RNU6-665P CEP162 LUC7L2 RGL3 ITFG1 ILF3 HEIH KDM3A DMBX1
TNFAIP1 RNU6-135P CUL7 ENSG00000245156 LOC124905134 RNU1-52P SNORA33 AC079684.1 AC063965.1 SNORD72 CYP2U1 ENSG00000283299 LINC00958 MDH1 MZB1 ELK4 OR2T6 PTCH1 IRF2BP1 NRBF2 RFXANK RN7SKP89 SBSN FGD4 MYOZ1
SLC25A37 MAPT FBXO6 ENSG00000265593 UCP1 LTBP2 HSD3B7 AC079174.1 RPS25 MTND2P25 ENSG00000264443 RHOT1 ANKRD37 MSTO1 GOLGA8M GIMAP2 BCL2 ARHGAP4 SLC67A1 FZR1 ERC1 AL158071.5 EPS15L1 CCDC170 GLYCTK
SMYD5 C11orf58 ZBTB2 ENSG00000217372 CCDC51 RPL3 AP005273.1 HDAC10 LOC101929609 ANGEL2 TECTB ANKRD60 UQCC5 ZNF442 AC103796.1 COQ7-DT NXN AC008737.1 CRYGN AL031716.1 NHSL2 BCL9 AC135166.1 ATP2B4 ENSG00000258982
ENSG00000279817 FERMT1 ARL4C SEMA3C AC003101.2 TMEM222 CLCN2 B4GALT3 PPP6R1 SHROOM3 HSPA6 DDX3X SLX9 RXFP1 MGST1 RNA5SP44 SRR IARS1 LINC00379 MIR6715B RNU6-920P SNORD51 SHC4 ZMAT3 UGCG
ZBED2 ENSG00000223751 TSLIG1 APOBEC3AP1 EIF3M ENSG00000258462 RPS7P7 BICRAL MTCYBP34 NUS1 RASSF3-AS1 AL161756.1 ZNF219 CEP72 DEFA7P GTPBP1 AC104506.1 ADM FAM181B FRG1 AC097461.1 DROSHA ENSG00000241721 SDHAP2 AL355490.2
RAB20 CREBBP RXFP4 BAIAP3 TDRG1 UGT2B4 EIF2AK4 HABP2 ENSG00000196295 AP004609.3 ARHGAP20 NR2F2-AS1 PRTN3 FMC1 MOCS2 TWNK THAP2 ARL6 HAUS1 CMTM3 POU2F2 DLG5 INCA1 ENSG00000213701 MASP1
AC006262.3 TRIM5 TOP3A AC022001.3 AC008897.3 RPS26P24 RPSAP63 ENSG00000205534 ENSG00000275826 GDAP2 OR5H4P XAB2 PAK1IP1 PLPPR4 NKD1 RDM1 AC010761.6 TNFSF11 ZFHX2 TNS3 MRPL1 PRPSAP1 AC093857.1 RAB3GAP1 WWP1
HCFC1R1 IGHV3-75 APEH RNU6-1304P ENSG00000283355 INO80B FOCAD-AS1 ARHGAP15 ENSG00000227971 C14orf93 AC055716.3 VPS53 HMGB3P29 LINC00658 RNASEK-C17orf49 LY9 AC012485.1 CCNB3 ENSG00000237263 TTLL12 TBC1D17 METTL22 RN7SKP153 AL512604.3 ENSG00000251682
UBE2F-SCLY LINC01210 AC091564.3 AL645939.4 RBFOX3 CWC15 LINC00964 RN7SL35P DUS4L RPLP2 F8 AC007349.4 AC010335.1 CCDC167 SP100 ATG9B MORF4L2 BCAM ABI3 P2RX7 RPL36AL IGSF9B MTND5P11 CD59 SEC61G-DT
ATE1 PPP5D1P ASCC2 AL390816.1 ADH5 RN7SL610P BEGAIN LOC124909446 B3GNT8 RN7SL618P RPL31P34 LOC101928855 RNU7-96P AGAP2 RPL27P1 OXA1L-DT ZNF559-ZNF177 ARNT2 TMEM67 MIR4477A LOC124903667 IL13RA2 PHTF1 VPS51 ALDH1A3-AS1
DDX47 MANEAL HMGN3 UQCRC2 ENSG00000261094 TLN1 WDR41 ENSG00000279348 RNU6-1181P MYO5C MEPE RN7SL65P GLCCI1 CLMP TAF1C CT66 SNORD116-19 CFAP61 ZNF775-AS1 RNF216P1 ENSG00000272647 AC009097.4 RPL26L1-AS1 LINC03062 DCAKD
KLF6 ENSG00000279635 EMP1 SLIT3 RASIP1 ENSG00000223899 SLA ENSG00000281741 AC000058.1 ZNF484 BTK ENSG00000164053 BNIP3P39 RTTN DRC12 OTULIN-DT FAM174B SSU72-AS1 LHX6 TMEM42 RNA5SP127 LOC124900257 GRIN2C ENSG00000279302 NFIC
AC103740.2 RN7SKP185 ADAMTS4 LRRC27 INPP4A CRYBB2 DHX34 IBA57-DT RN7SL726P ENSG00000228089 XPR1 SRL ADAMTSL5 C2orf92 SLC30A2 ENSG00000259700 FAM222B SNHG19 ENSG00000225727 MRPS35 HTR2B EEF1A1P8 GALNT4 DCUN1D4 ENSG00000254333
TBL1X AC084398.2 APBB2 SLC25A21 LOC100289037 SLBP STK25 AC074131.1 FAM76B P2RY1 ENSG00000269145 RANBP10 EGR4 EPHA3 MAPK13 AL157884.2 LOC101928618 ANK1 ENSG00000225334 IGF1 ZNF613 IDS NYAP2 ENPP3 ENSG00000258665
LINC01721 ABHD4 ENSG00000219392 LOC124900329 GAK ARSK OR13G1 ENSG00000260762 IMPA1 OSCP1 AC036222.2 LEF1 ABRAXAS1 NRXN3 ZNF429 FDCSP AC005008.2 OTUD6B-AS1 AF106564.1 UPK3B ZNF599 PLEKHH2 CCDC25 ZNF512 TEX52
TRPC3 GSEC GNAL LOC124900230 ENSG00000272523 ARHGAP33 LOC101929566 ADAMTS6 TFCP2L1 BTBD16 AC245187.2 ENSG00000261618 ZBTB37 ENSG00000214559 LINC01611 CSE1L KCNH4 LINC02870 ENSG00000116957 SURF4 ENSG00000281571 ENSG00000234571 ALPK1 GTF2H1 PTPN21
RPL7AP60 TUBA4A EDEM3 SLC39A4 AL358393.1 MIR6720 MIR4425 OXCT1 ENSG00000264315 MYO1G MIR5787 NDUFV2 SLC46A1 MIR4317 CUL4B MIR4464 PSMB3 snoZ196 BLZF1 NOVA1-DT ADAM10 ENSG00000279330 UCHL3 AL022310.1 MAN1A1
ENSG00000260430 GUSB ENSG00000256709 PRAG1 VPS9D1 CLN3 TMEM131 CIITA PTGES2 WDR19 ENKD1 SOCS7 CLTA LPP POLR3C CCDC184 AATBC AC084871.1 ENSG00000233684 ADAM24P TFB2MP1 AC020743.2 MAST2 COQ4 CSNK2B
ARHGEF40 AL117378.1 AC012456.2 MUC22 CACNA2D1 EPPIN AC084782.1 COMMD9 AC010654.1 ENSG00000279369 DARS1-AS1 RNU7-133P PGK1 AC010969.1 FBXO16 RNA5SP43 RNU6-1132P MIR432 ENSG00000280129 BTN3A2 MIR550B1 NDUFAF8 AC068643.1 RNU6-291P LINC01640
LRRC32 SLC26A8 B9D1 SH3GLB2 AC121764.1 ENSG00000253439 EIF4H MYLIP MIR890 RNF145 CYB5D2 MLX ENSG00000255403 MAFTRR BX284668.6 RPL30 ENSG00000253543 DCXR SDHAF2 PCK2 SCARNA17 LINC02984 RNA5SP242 SRA1 NOC4L
LOC107985792 RPL9P24 ACD MED20 MIR130AHG NBPF3 ENSG00000255517 AC005899.5 AL133346.1 CASP4 ENSG00000259910 TRPC7 SEMA6C FOSB ATP10A ENSG00000278922 AC100774.1 TMTC1 ENSG00000235606 DAPP1 ENSG00000268412 ABCB8 ENSG00000280893 SNORD13 SLC39A10
GTF3C6 ENSG00000269321 LINC00957 ENSG00000234618 ASPH AC112176.1 UPF1 ENSG00000240790 LOC105370947 AC104984.1 AL121890.5 EWSAT1 CACYBP ARL6IP5 INSL6 KRABD2 SNORD86 LRRC23 DUSP2 AC012409.3 LOC124900378 ENSG00000232445 HLA-K SAT1 ENSG00000272438
ENSG00000276067 MYT1 PNPLA6 LNCATV ENSG00000228261 RPL21P109 ENSG00000243038 ENSG00000258776 RGR MON2 ASTN1 LINC01972 C4A EIF2S1 RPL7AP72 PFDN6 ARL8BP1 ENSG00000255727 C1D ENSG00000228589 H2AC16 MEMO1P5 ISG20L2 ENSG00000254010 SHLD3
NDUFA7 KPNA6 IFNGR2 ACO2 PRPF39-DT PEAR1 SFRP4 WDR20 MTCO1P3 TNFRSF1B CLDND1-AS1 AC063976.1 PCDH7 PIWIL3 SNORD99 TECRL PIK3CB TRIM36 RNU6-906P PRNCR1 AP001269.4 CETN2 SMC1B DCTPP1 PCNT
ENSG00000255193 KIAA1217 ALDOC IHO1 MTERF4 CPQ AMPD3 PPIL1 AF096876.1 BNIP1 LINC01410 ACCS LAP3 GDF5 AC100814.1 ENSG00000258457 DCTN5 SLC4A2 MMP11 PCCB OR6C72P KCNC4-DT AC010525.1 ENSG00000232375 ENSG00000269588
ENSG00000280049 RPL21P48 ENSG00000270902 SPTB AC104393.1 ENSG00000257137 MIR4455 NEAT1 H2AC10P CCDC88A STAM-DT NRSN1 LAMTOR5 ENSG00000270562 RNF187 LINC02029 STN1 ENSG00000275406 PCDH10 RNU7-197P DIP2C-AS1 ENSG00000280217 ENSG00000267174 LIMS1-AS1 MSH5-SAPCD1
ENSG00000249755 EPHB2 HIVEP3 ENSG00000158747 RNA5SP60 ENSG00000206828 IGLV6-57 VTRNA1-3 OLFML2B ENSG00000259348 ENSG00000272617 ZNF252P-AS1 KLHL38 AC110792.2 RPL17P13 GABRA4 MYB AKAP9 AC008906.2 GALNT17 CARD10 ENSG00000235701 SEPTIN9 SLC9A6 C21orf58
